Organism: Homo sapiens
Source: ChEA3 tissue library, innate immunity
Content: genes co-expressed with the factor in samples of this tissue

Co-expressed genes (299):
IGKV2-29 TRBJ2-6 IGHJ3P IGHV2-70 NT5C1B RP11-98L12.2 TUBB8P1 RP11-347H15.3 RP4-758J24.4 ASIC5 GS1-388B5.6 BUB1P1 MYCLP2 AC091813.2 RP11-655M14.14 PRY PRY2 OR7E21P TRBVA PTP4A1P3 GNAT3 RP11-627D16.2 AC000041.10 RP11-321E2.2 ADAM18
DYNLL1P4 PHB1P15 RFPL4AP6 AL008723.1 RFPL2 ATP5MC1P3 RPL7P21 RP11-730B22.1 RIMKLBP1 CES1P2 PMS2P11 RP11-1036F1.1 RP11-577H5.1 PCDHGB1 RP11-241F15.3 SPDYE18 TUBA4B IDSP1 LCN8 AC004980.8 RP11-277P12.6 BANF1P3 H2BC19P OR4F13P WDCP
RP11-432M8.2 SLC22A14 PHB1P6 RP11-432M8.5 RP11-52I18.1 DUX4L17 RPL21P120 ZNF81 ADAM5 FAM209B AP003068.18 AC009413.2 WNT16 AC002310.11 IGKV3D-20 FAM182B PEBP1P3 PLEKHG7 RP11-254B13.4 PALM2AKAP2 DUX4L26 FANCD2P2 LRRC18 RP11-181C21.4 LINC00431
RPL9P25 RP11-989E6.11 TRBJ2-2P G2E3 PIDD1 UMODL1 RP3-337H4.6 FCRL3 ZNF491 RP11-428G5.7 RP11-805L22.2 PLG RP11-2J18.1 BHMT IGKV3-20 SLC22A2 CTD-2623N2.3 RPL7L1P10 USP28 CPHL1P TRMT61B FAM209A P2RX6 CTD-2545M3.6 TPI1P2
NKIRAS1 AQP11 CNTNAP5 SAXO2 ZKSCAN7 CSNK1A1P1 C1orf87 AGMO ASS1P1 THADA LRRC37A9P ARL17A DGKG SLC10A1 MTND5P2 CARF ELMOD2 FAM185A IGKV2D-29 CFAP52 BCRP2 RP11-1277A3.2 DNM1P51 RP11-809N15.3 RP11-446E24.4
TRIM17 PIGY LEO1 CTF1 LIPC SP140 HOATZ RFPL3S RP11-274B21.13 LRRC77P PRKX UBE3B ADPRM SPATA2P1 RIPOR2 CDC5L AOPEP TTPA TRBJ2-7 TRNT1 IGHVII-28-2 ZCCHC9 ENSAP2 CNTRL SSX7
CH17-264B6.4 EMSY SAMD7 PPIEL FERP1 RP11-507M3.1 AC006335.11 IGHV3-21 RERG AP1M2 CFTR CDH9 HHIP ACAD11 NPB ZNF548 GNB5 ZNF76 PCDHGA1 TMPRSS12 RP11-762H8.2 RP11-270C12.3 RP11-274B21.1 GLE1 ANGPT2
TMPRSS3 BPIFB1 MROH7-TTC4 TBPL1 TNFSF11 RTL10 GGNBP1 EPHX2 RPL13AP7 NUTM2B CCN6 RP13-198D9.4 TUBGCP4 EVPL SYCP2 P2RX5-TAX1BP3 FNBP1P1 LINC01347 RP11-188C12.2 AC010287.1 TAF1L ZNF619 IGHJ5 RP4-612C19.2 PIGHP1
ELP4 ZNF876P BMS1P4 LRRC37A17P RP11-460N11.2 OR8B2 AC074019.2 CTD-2331H12.8 SLC9B1 NAXD FAM124B NAA80 LNX2 TRIM69 AC129492.1 IGKJ2 RPL23AP65 RP1-130L23.1 LINC00933 RP11-294O2.1 SLIRP-OT1 CLEC17A OXR1 ADAM28 CDH12P2
C1QTNF9 ARL14EP CFAP206 ZNF691 RADIL SDR42E2 MICU3 GDF5-AS1 FTLP10 ANXA2R LCAT CLEC4M ELAC1 L3HYPDH RP11-17M15.2 CLMB SLC25A32 NDE1P2 RP11-313P13.4 ATP5F1AP10 DUX4 B3GNT4 PMCHL1 AC006987.4 CASP8
AC083899.1 RP11-216M21.1 FBXO16 RP5-1099D15.1 NOX5 SNAP29 RPL7P41 EPHX4 ZNF717 EEF1AKMT1 ZC3H10 CDKN2AIP RP11-231P20.6 TMPRSS11B RP11-2I17.1 MDS2 ITPR3 APTX GPR4 WNT9A RP11-460E7.8 BCL10 VWC2 EPPK1 ALG6
ZNF492 TRHDE FAM114A2 GSTT4 AL138479.3 MANEA ZNF614 MTND2P12 CTD-3006G17.2 SPATA21 TEX15 AACS AC092933.4 ACOXL SYCP1 LMAN2L BNIPL CHP2 ZNHIT2 CTD-2568A17.1 OXNAD1 ZNF235 PRMT9 LINC03042

Transcription factor: ZNF831 (zinc finger protein 831)
